Transcription factor: EHF (ETS homologous factor)
Species: Homo sapiens
Database: ChEA3 tissue library, heart
Content: genes co-expressed with the factor in samples of this tissue

Co-expressed genes (300):
TSEN2P1, NOX3, RP1-101G11.2, IGLV8-61, SKAP1, AC002985.3, ZFP91-CNTF, AQP7P3, IGHV5-51, CATSPER3, INMT-MINDY4, ZIM2, PPP1R36, NPM2, PFN4, CRTAM, AC008074.1, CHURC1-FNTB, VWA3A, CEACAM21, RP11-1012A1.4, CNTN2, LYG1, PMF1-BGLAP, ZMYND15,
CFAP161, C10orf95, FCRL1, KIF19, WDR49, PRRG2, CD247, RP5-874C20.8, EAF2, C8G, TSKS, COX7A1, CD3E, ARPC4-TTLL3, LY86, FAM81B, LHX9, RP11-793H13.10, CES1P1, ZHX1-C8orf76, TREM2, HCST, CTD-2027I19.2, CAPN14, IL36R,
MCF2, RBAK-RBAKDN, ANGPTL5, CCDC158, CCDC62, WASHC3, ZNF622, MPL, PARD6A, PSME1, ALOX15B, EFHB, DPEP2, AGMO, EXOC3L4, PLA2G12B, THSD7B, ADAMTS7P1, TMEM63C, CALCR, SLC15A1, TSNAXIP1, KRABD1, S100A2, COX7A2,
FAM149A, ETFDH, GLT1D1, ZFP69, PEX11G, MTMR14, SGK2, AURKC, SLC25A3, SCGB2B2, ASIC4, UCP1, MUSK, ELL3, ASB14, RUNDC3B, CA9, ASIP, DCAF6, WSCD2, KIF25, TSPAN1, TBC1D10C, NPY5R, MYL2,
CYP7B1, GDPD1, DNAAF11, RAD51C, MAP7D1, ZNF670, VIP, DTX2P1, LIPT2, LRRC34, EIF1, ZNF846, RASGRP4, IL2RB, ATOX1, FAM13C, SHLD1, MRPS22, IL20RA, DSG1, RNASEH2B, SPMIP6, ABCC8, TTC16, IL18RAP,
ALKAL2, AC084219.2, MTIF3, CRHR2, ZNF222, C1orf54, PIWIL4, SH2D2A, KHK, TTC21A, ASB9, RASAL3, PNPLA4, ZCWPW1, AQP7P2, PTPN7, BTBD8, CCDC47, IL34, DMC1, BATF2, KLHDC1, RBM34, IFT54, UQCRC1,
RAP1A, RPGRIP1, CSDE1, GFRA3, COP1, C11orf52, ZNF653, TYROBP, CRYZ, PRIMPOL, NUDT6, PCDH19, GFAP, FLT3LG, TRAPPC13, CDKN3, MAEL, ZNF34, UBE2M, RP11-762I7.5, ENTPD3, HEXIM2, CTD-2192J16.17, AQP7P4, TDRD1,
UQCR10, KLHDC9, GET3, P2RX5, INTS9, MYRFL, LARP7, LRRC23, HDDC2, NSMCE2, ZNF18, VAV1, FABP4, PTCD3, RP11-343C2.11, CRACDL, REM1, ANO4, P2RX4, AOAH, FGD3, CD81, FBXO16, CAST, LRP5L,
CEP19, DLGAP3, MAGOH, SLC44A3, GFRA2, ENPP5, FBXL5, LIMCH1, HOXD8, CTD-2583A14.10, ACTN2, AC007192.4, HLA-DRB5, MRPS15, INTS8, MRPL47, KIF17, MTM1, MBD2, PSAP, CXCL10, MAT2B, SPAG7, TDRKH, SLC6A12,
ANKDD1A, PLS1, CHURC1, TOR1AIP1, MLH1, RP11-468E2.4, AMN1, TSLIG2, CCDC167, SLC9A5, NFKB1, BOLA3, AIMP1, PAK3, ZNF461, PEX3, TRIM63, THYN1, CLGN, PARP6, DZANK1, SNHG28, GDA, CACNA1E, ACP5,
CMSS1, ZNF696, EIF2B3, ZNF223, NOP10, SLC17A7, ZNF221, PACRGL, ASGR2, HAUS8, NMNAT3, IL15, ENOX1, SNCG, WDR25, RAPSN, GLMN, DNAJC24, MAMSTR, HYI, LRRC27, ZNF182, MYO1G, ZFYVE21, SLC37A1,
TDRD7, FSAF1, SPIN2B, TNNT2, PSMB7, ZNF879, PMFBP1, PSME3, GCHFR, HERC6, CATSPERT, TMEM39B, CCDC181, UFSP2, RNF130, OCEL1, CLCNKA, AOC1, OPTN, NEK5, VDAC3, COG2, NDUFV2, FAH, TMEM59
